Set: Pterygium
Species: Homo sapiens
Database: Enrichr library GeDiPNet 2023
Set type: genes associated with a disease
Resource: http://gedipnet.bicnirrh.res.in/

Genes (30):
- MMP2 (matrix metallopeptidase 2)
- BICD2 (BICD cargo adaptor 2)
- CHRNG (cholinergic receptor nicotinic gamma subunit)
- PLOD2 (procollagen-lysine,2-oxoglutarate 5-dioxygenase 2)
- NOP10 (NOP10 ribonucleoprotein)
- MUSK (muscle associated receptor tyrosine kinase)
- PTPN11 (protein tyrosine phosphatase non-receptor type 11)
- ERCC5 (ERCC excision repair 5, endonuclease)
- PSD3 (pleckstrin and Sec7 domain containing 3)
- ERCC2 (ERCC excision repair 2, TFIIH core complex helicase subunit)
- GPC6 (glypican 6)
- PSAT1 (phosphoserine aminotransferase 1)
- ERCC3 (ERCC excision repair 3, TFIIH core complex helicase subunit)
- ERCC4 (ERCC excision repair 4, endonuclease catalytic subunit)
- FKBP10 (FKBP prolyl isomerase 10)
- DOK7 (docking protein 7)
- XPA (XPA, DNA damage recognition and repair factor)
- RAPSN (receptor associated protein of the synapse)
- MYH3 (myosin heavy chain 3)
- ITGB4 (integrin subunit beta 4)
- MYOD1 (myogenic differentiation 1)
- XPC (XPC complex subunit, DNA damage recognition and repair factor)
- ITGA6 (integrin subunit alpha 6)
- NHP2 (NHP2 ribonucleoprotein)
- PHGDH (phosphoglycerate dehydrogenase)
- DKC1 (dyskerin pseudouridine synthase 1)
- NUP88 (nucleoporin 88)
- MMP14 (matrix metallopeptidase 14)
- DDB2 (damage specific DNA binding protein 2)
- IFNA2 (interferon alpha 2)
